Organism: Bos taurus
Source: Gene Ontology annotations
Aspect: biological process
Evidence codes: IBA biological aspect of ancestor; IEA electronic annotation; ISS sequence or structural similarity

Genes annotated directly (12):
- ECT2 (epithelial cell transforming 2): involved in, IBA; IEA
- KIF20A (kinesin family member 20A): involved in, ISS
- UNC119 (unc-119 lipid binding chaperone): involved in, IEA; ISS; IBA
- BIRC5 (baculoviral IAP repeat containing 5): involved in, ISS; IBA
- NUSAP1 (nucleolar and spindle associated protein 1): involved in, IEA; IBA
- RHOB (ras homolog family member B): involved in, ISS; IEA
- RHOC (ras homolog family member C): involved in, IEA; ISS; IBA
- ARL3 (ADP ribosylation factor like GTPase 3): involved in, ISS
- RASA1 (RAS p21 protein activator 1): involved in, ISS
- EFHC1 (EF-hand domain containing 1): involved in, IBA; IEA
- PLK1 (polo like kinase 1): involved in, ISS; IEA
- SPAST (spastin): involved in, ISS; IEA

Genes annotated directly: involved in, IEA (13):
ANK3, CEP55, CIT, CUL7, INCENP, KIF4A, LZTS2, MAP9, MITD1, SNX33, SNX9, SPTBN1, ZFYVE26

Genes annotated directly: involved in, IBA (7):
- RTKN (rhotekin)
- PDCD6IP (programmed cell death 6 interacting protein)
- MYH10 (myosin heavy chain 10)
- RACGAP1 (Rac GTPase activating protein 1)
- ROCK2 (Rho associated coiled-coil containing protein kinase 2)
- ROCK1 (Rho associated coiled-coil containing protein kinase 1)
- CFL1 (cofilin 1)

Further genes annotated to more specific terms (16):
- AURKB (aurora kinase B)
- CHMP1B (charged multivesicular body protein 1B)
- CHMP3 (charged multivesicular body protein 3)
- CHMP4A (charged multivesicular body protein 4A)
- CHMP4C (charged multivesicular body protein 4C)
- CHMP5 (charged multivesicular body protein 5)
- CHMP6 (charged multivesicular body protein 6)
- CNTROB (centrobin, centriole duplication and spindle assembly protein)
- IST1 (IST1 factor associated with ESCRT-III)
- KLHDC8B (kelch domain containing 8B)
- MTMR3 (myotubularin related protein 3)
- MTMR4 (myotubularin related protein 4)
- RHOA (ras homolog family member A)
- VPS4A (vacuolar protein sorting 4 homolog A)
- VPS4B (vacuolar protein sorting 4 homolog B)
- ZFYVE19 (zinc finger FYVE-type containing 19)

GO term: mitotic cytokinesis
A cell cycle process that results in the division of the cytoplasm of a cell after mitosis, resulting in the separation of the original cell into two daughter cells.
Identifier: GO:0000281
Synonyms: cytokinesis after mitosis
Parent terms: is a cytoskeleton-dependent cytokinesis; is a mitotic cell cycle process
Child terms with annotated genes: mitotic cytokinetic process (20)
